# Tmem33

Organism: Mus musculus
Source: miEAA, miRTarBase mature

microRNAs (6):
mmu-miR-223-3p mmu-miR-7b-5p mmu-miR-3103-3p mmu-miR-3065-5p mmu-miR-186-5p mmu-miR-340-5p
